TMEM123
Homo sapiens, miEAA, NPInter mature

microRNAs (110):
hsa-miR-148a-3p, hsa-miR-3157-5p, hsa-miR-520h, hsa-miR-520g-3p, hsa-miR-4276, hsa-miR-148b-3p, hsa-miR-641, hsa-miR-7-1-3p, hsa-miR-205-5p, hsa-miR-374b-3p, hsa-miR-302e, hsa-miR-34c-3p, hsa-miR-526b-3p, hsa-miR-548s, hsa-miR-20b-3p, hsa-miR-330-3p, hsa-miR-4311, hsa-miR-548a-5p, hsa-miR-200c-3p, hsa-miR-4262, hsa-miR-374a-3p, hsa-miR-106a-3p, hsa-miR-200b-3p, hsa-miR-30e-3p, hsa-miR-383-5p,
hsa-miR-106b-3p, hsa-miR-520e-3p, hsa-miR-136-3p, hsa-miR-3117-3p, hsa-miR-550a-3p, hsa-miR-372-3p, hsa-miR-216a-3p, hsa-miR-181d-5p, hsa-miR-559, hsa-miR-181b-5p, hsa-miR-888-3p, hsa-miR-1272, hsa-miR-4313, hsa-miR-218-1-3p, hsa-miR-93-3p, hsa-miR-30d-3p, hsa-miR-548j-5p, hsa-miR-183-3p, hsa-miR-30b-3p, hsa-miR-141-3p, hsa-miR-129-2-3p, hsa-miR-181c-3p, hsa-miR-549a-3p, hsa-miR-140-3p, hsa-miR-126-3p,
hsa-miR-7-2-3p, hsa-miR-219a-5p, hsa-miR-511-5p, hsa-miR-548w, hsa-miR-27b-3p, hsa-miR-519d-3p, hsa-miR-302a-3p, hsa-miR-452-3p, hsa-miR-655-3p, hsa-miR-548h-5p, hsa-miR-548i, hsa-miR-509-3p, hsa-miR-373-3p, hsa-miR-616-3p, hsa-miR-302b-3p, hsa-miR-548d-3p, hsa-miR-802, hsa-miR-548b-3p, hsa-miR-429, hsa-miR-493-3p, hsa-miR-548k, hsa-miR-548c-3p, hsa-miR-30c-1-3p, hsa-miR-302c-3p, hsa-miR-296-3p,
hsa-miR-548t-5p, hsa-miR-590-3p, hsa-miR-1264, hsa-miR-192-3p, hsa-miR-3123, hsa-miR-520b-3p, hsa-miR-30a-3p, hsa-miR-130b-3p, hsa-miR-520c-3p, hsa-miR-155-3p, hsa-miR-509-3-5p, hsa-miR-889-3p, hsa-miR-944, hsa-miR-4275, hsa-miR-200a-3p, hsa-miR-621, hsa-miR-302d-3p, hsa-miR-4676-3p, hsa-miR-17-3p, hsa-miR-892c-3p, hsa-miR-3125, hsa-miR-20a-3p, hsa-miR-520a-3p, hsa-miR-513a-3p, hsa-miR-548l,
hsa-miR-3159, hsa-miR-606, hsa-miR-758-3p, hsa-miR-34b-3p, hsa-miR-181a-3p, hsa-miR-3065-3p, hsa-miR-548p, hsa-miR-2113, hsa-miR-520d-3p, hsa-miR-138-1-3p
